Organism: Homo sapiens
Source: Human Phenotype Ontology gene annotations

Genes with this phenotype in their diseases (1):
- SCN9A (sodium voltage-gated channel alpha subunit 9): paroxysmal extreme pain disorder (OMIM:167400)

Phenotype: Anal pain
Pain in and around the anus or rectum (perianal region).
Identifier: HP:0500005
Synonyms: Anorectal pain; Proctalgia; Rectal pain
Parent terms: is a Pain
